# retrograde neuronal dense core vesicle transport (GO:1990049)

Organism: Homo sapiens
Source: miEAA, GO Annotations indirect mature

microRNAs (218):
hsa-miR-30c-1-3p, hsa-miR-4466, hsa-miR-149-3p, hsa-miR-423-3p, hsa-miR-6501-3p, hsa-miR-4635, hsa-miR-6848-3p, hsa-miR-7977, hsa-miR-363-3p, hsa-miR-500a-5p, hsa-miR-6515-3p, hsa-miR-6895-5p, hsa-miR-6779-5p, hsa-miR-548u, hsa-miR-497-5p, hsa-miR-6811-3p, hsa-miR-6889-3p, hsa-miR-1260b, hsa-miR-4696, hsa-miR-548s, hsa-miR-7106-5p, hsa-miR-6729-5p, hsa-miR-764, hsa-miR-6821-5p, hsa-miR-122-5p,
hsa-miR-4649-5p, hsa-miR-6862-5p, hsa-miR-939-3p, hsa-miR-4728-5p, hsa-miR-16-5p, hsa-miR-6728-5p, hsa-miR-6883-5p, hsa-miR-516b-3p, hsa-miR-1265, hsa-miR-6790-3p, hsa-miR-1538, hsa-miR-520g-3p, hsa-miR-4282, hsa-miR-4425, hsa-miR-6858-3p, hsa-miR-892a, hsa-miR-665, hsa-miR-128-3p, hsa-miR-103a-3p, hsa-miR-7160-3p, hsa-miR-30e-5p, hsa-miR-6073, hsa-miR-3663-5p, hsa-miR-3913-5p, hsa-miR-513a-3p,
hsa-miR-214-5p, hsa-miR-6821-3p, hsa-miR-6807-5p, hsa-miR-6788-5p, hsa-miR-6838-5p, hsa-miR-202-5p, hsa-miR-186-5p, hsa-miR-4745-3p, hsa-miR-2054, hsa-miR-424-5p, hsa-miR-4524a-5p, hsa-miR-3617-5p, hsa-miR-575, hsa-miR-24-3p, hsa-miR-6754-3p, hsa-miR-3689a-3p, hsa-miR-2392, hsa-miR-140-3p, hsa-miR-6747-3p, hsa-miR-30b-3p, hsa-miR-659-3p, hsa-miR-6817-3p, hsa-miR-3667-3p, hsa-miR-6847-3p, hsa-miR-4486,
hsa-miR-378a-5p, hsa-miR-3606-3p, hsa-miR-4777-3p, hsa-miR-5197-3p, hsa-miR-6837-3p, hsa-miR-493-3p, hsa-miR-503-5p, hsa-miR-641, hsa-miR-7852-3p, hsa-miR-578, hsa-miR-6828-5p, hsa-miR-30c-2-3p, hsa-miR-2909, hsa-miR-1228-3p, hsa-miR-877-3p, hsa-miR-633, hsa-let-7b-5p, hsa-miR-4733-5p, hsa-miR-661, hsa-miR-6771-3p, hsa-miR-367-3p, hsa-miR-34a-5p, hsa-miR-215-5p, hsa-miR-550a-5p, hsa-miR-6868-3p,
hsa-miR-450a-1-3p, hsa-miR-4284, hsa-miR-1236-3p, hsa-miR-1273h-5p, hsa-miR-30d-5p, hsa-miR-4253, hsa-miR-1271-3p, hsa-miR-7161-5p, hsa-miR-423-5p, hsa-miR-4325, hsa-miR-6780a-5p, hsa-miR-7-5p, hsa-miR-30b-5p, hsa-miR-3190-5p, hsa-miR-6513-5p, hsa-miR-26b-5p, hsa-miR-7162-5p, hsa-miR-4255, hsa-miR-526b-5p, hsa-miR-3675-3p, hsa-miR-4747-5p, hsa-miR-550a-3-5p, hsa-miR-6799-5p, hsa-miR-1343-5p, hsa-miR-4640-5p,
hsa-miR-6785-5p, hsa-miR-516a-3p, hsa-miR-6843-3p, hsa-miR-652-3p, hsa-miR-3122, hsa-miR-29b-2-5p, hsa-miR-92b-3p, hsa-miR-2053, hsa-miR-520h, hsa-miR-1193, hsa-miR-15a-5p, hsa-miR-520f-5p, hsa-miR-4746-3p, hsa-miR-4694-3p, hsa-miR-513c-3p, hsa-miR-675-5p, hsa-miR-30a-5p, hsa-miR-548av-3p, hsa-miR-4252, hsa-miR-6081, hsa-miR-142-3p, hsa-miR-3121-3p, hsa-miR-655-3p, hsa-miR-3927-5p, hsa-miR-6131,
hsa-miR-4775, hsa-miR-3689c, hsa-miR-4722-5p, hsa-miR-6514-3p, hsa-miR-508-5p, hsa-miR-5196-5p, hsa-miR-4328, hsa-miR-3945, hsa-miR-5684, hsa-miR-887-5p, hsa-miR-873-5p, hsa-miR-3689b-3p, hsa-miR-3147, hsa-miR-450b-3p, hsa-miR-4455, hsa-miR-3914, hsa-miR-25-3p, hsa-miR-6894-5p, hsa-miR-3605-5p, hsa-miR-2276-3p, hsa-miR-32-5p, hsa-miR-646, hsa-miR-548g-3p, hsa-miR-195-5p, hsa-miR-4432,
hsa-miR-337-3p, hsa-miR-5089-5p, hsa-miR-412-3p, hsa-miR-939-5p, hsa-miR-4524b-5p, hsa-miR-6873-3p, hsa-miR-6512-3p, hsa-miR-484, hsa-miR-6849-3p, hsa-miR-15b-5p, hsa-miR-92a-3p, hsa-miR-3934-5p, hsa-miR-766-3p, hsa-miR-125a-3p, hsa-miR-30c-5p, hsa-miR-32-3p, hsa-miR-769-3p, hsa-miR-550b-2-5p, hsa-miR-6720-5p, hsa-miR-1976, hsa-miR-451b, hsa-miR-640, hsa-miR-192-5p, hsa-miR-4676-5p, hsa-miR-922,
hsa-miR-149-5p, hsa-miR-6165, hsa-miR-765, hsa-miR-1296-5p, hsa-miR-1-3p, hsa-miR-323b-3p, hsa-miR-4496, hsa-miR-4512, hsa-miR-4793-3p, hsa-miR-3926, hsa-miR-6124, hsa-miR-203a-3p, hsa-miR-4726-5p, hsa-miR-374c-5p, hsa-miR-7703, hsa-miR-9-5p, hsa-miR-590-3p, hsa-miR-17-5p
